Set: Chromosome 4 Trisomy 4p
Species: Homo sapiens
Database: Enrichr library Rare Diseases AutoRIF Gene Lists
Set type: genes associated with a disease
Resource: https://amp.pharm.mssm.edu/geneshot/

Genes (16):
CCKAR STS SAG FGFR3 STIM2 CHIA INS MPI NSD2 CDKN2A LETM1 IDUA TACC3 RBPJ PTER LGI2
